Organism: Homo sapiens
Source: ChEA3 tissue library, adipose
Content: genes co-expressed with the factor in samples of this tissue

Co-expressed genes (300):
KRTAP5-10, ZNF878, RP11-12A20.10, AC009963.3, PCDHB6, BEND3P1, ANKRD20A2P, NLRP9, ZNF883, MRGPRX2, FAM120A2P, RP11-673E1.3, PLD4, CDC42EP3, USP41P, RCN1, GNB4, CH17-13I23.3, GALNT7, NBEAP3, DDX12P, GPRASP3, RP13-33H18.1, ACBD3, AC108938.5,
BRMS1L, API5, DONSON, GOLM2, SNAPC1, RP1-152L7.5, OTOA, GNPNAT1, SCN8A, NUS1, RP11-746M1.8, KRAS, KLHL42, SRSF12, NBDY, AC093724.2, U47924.6, TGFBR3L, AC108463.2, FGF14, FBXW8, DAB1, LINC03124, FAM86HP, IGSF5,
PTPN9, UNC119B, MRPS31P4, RP11-89K11.1, KIFAP3, SLC30A5, RPL23AP1, FSIP1, NT5C1B, RP11-467J12.4, BICD1, ADSS2, SPIN4, SCN9A, TMEM260, RAET1G, CDRT15, LRRC37B, TMEM256-PLSCR3, ZNRF2P2, ARMH4, CERS6, AGAP5, MOB1A, ZNF137P,
RPSAP41, TMC3, TMF1, AC114737.3, KCTD16, BBOF1, ANKRD18EP, EXO5, FAM86FP, MAP9, ALX3, LMO7DN, DFFBP1, ZFP90, CCDC192, ZDHHC20, STAM, OBI1, TEX14BP, RP11-301M17.1, INCA1, PRKG1, MED6, RP3-454G6.2, CDX1,
PUDP, CLIC4, CCL27, ATE1OSP, ADAMTS7P4, ROCK1, HDX, AC093642.5, ZNF57, FAM91A1, RP11-10K17.3, RPS18P9, SVIL2P, CACNA2D3, STX6, GLUD1P3, RP11-848P1.9, MED27, UBE2Q2P6, RP11-1305N21.3, ODF2, RPL23AP64, CERS2, RP11-146E13.5, OR51K1P,
NUP37, RP11-453E17.3, ATP10D, H3-7, CCPG1, HSPA14, PYY, FBXL22, AC023908.1, IQCH, MIPEPP3, BMS1P2, MCU, NEFL, SEC22B, CD27, IQUB, RPS3AP34, TOX, MAP4K5, ALDH3B1, RP3-461F17.3, LRRC37BP1, RNF2, PFN1P6,
PTCHD3P1, CALHM6, ADAM21, RP11-145E5.5, SMURF2P1, TCAF2P1, WASHC2EP, CHSY3, CTTNBP2NL, CDIPTOSP, FUT4, UBE2Q2, HNRNPCP2, TMEM102, PARG, BEND3P3, RP11-844P9.2, HMGN2P30, RP11-727A23.1, CTC-459F4.6, AC010642.2, KRT18P34, C4orf50, CATSPERZ, AMPD2,
KDM8, AC007389.1, CDK2, TMEM231, C3orf38, RAB28P5, MGAT2, VMA12, PLGLB2, BMS1, TMEM98, SCN1A, FRG1HP, SCAMP1, RAB3A, MICE, KCTD11, AC009120.3, RP11-55J15.2, RP11-96L14.7, ACMSD, SORD2P, CSNK1G1, SELENON, FAM187A,
RP11-27I1.4, PFN1P8, RP11-119D9.4, IMPA1, RP11-425L10.1, RP11-65B7.2, MYADML2, RP11-50E11.2, RPL23AP53, EIF2AK3, RPL30P2, RP11-119F19.4, LRRC7, CHRNA5, RP11-23J9.6, CTD-2331H12.8, HNRNPCP1, FAM91A3P, OR6E1P, R3HDML, PPP1R2, ATG101, GPN1, MTHFD1L, GPR162,
ZNF404, TMEM61, COX20P1, BTNL10P, MAZ, AGAP13P, H3P4, RP11-403F21.4, KIAA1549L, MICB, SRP54-AS1, RP11-111F5.5, RP4-614O4.11, RPL23AP65, YTHDF3, PDXDC2P, AP002884.2, GAPDHS, PRIM2, DDN, CD101, ZCCHC18, DUXAP8, TMED7-TICAM2, CARD14,
AC007272.3, CENPBD1P, LINC00674, RP11-1223D19.1, AC092835.2, SPATA20P1, MLLT11, OR2C3, SORD, REP15, ANKFN1, RP11-723O4.3, RP11-529H20.3, TPTE2P5, TRGV8, RCC1, WEE2, CSPG4P5, RP11-795F19.5, RTP1, RP11-262H14.11, SAPCD2, CENPN, AC007875.2, RP11-496I2.5,
TRIM26BP, ZNF550, GCSHP3, AL135791.1, CH17-270A2.2, PDE4DIPP4, GLUD1P2, KRT8P47, ANKRD20A1, ENPP7P1, RP11-23J9.7, CASP8AP2, MEAK7, RP11-307N16.6, CTD-2207L17.1, CKS1BP7, USP10, CCDC196, INHCAP, XX-FW81066F1.2, HNRNPA1P7, NDP, RP11-1223D19.2, RP11-433C9.3, TMOD3

Transcription factor: ZNF860 (zinc finger protein 860)
